Organism: Homo sapiens
Source: Harmonizome dataset HMDB Metabolites of Enzymes
Set type: metabolite
Association: protein-metabolite associations by manual literature curation
Measurement: association by literature curation

Genes (34):
- PNLIP (pancreatic lipase)
- LIPF (lipase F, gastric type)
- MOGAT3 (monoacylglycerol O-acyltransferase 3)
- PNPLA4 (patatin like domain 4, phospholipase and triacylglycerol lipase)
- APOA5 (apolipoprotein A5)
- DGAT2 (diacylglycerol O-acyltransferase 2)
- PNPLA3 (patatin like domain 3, 1-acylglycerol-3-phosphate O-acyltransferase)
- LIPC (lipase C, hepatic type)
- MTTP (microsomal triglyceride transfer protein)
- PNLIPRP2 (pancreatic lipase related protein 2 (gene/pseudogene))
- P4HB (prolyl 4-hydroxylase subunit beta)
- PNLIPRP1 (pancreatic lipase related protein 1)
- MGLL (monoglyceride lipase)
- CES1 (carboxylesterase 1)
- CPT2 (carnitine palmitoyltransferase 2)
- CPT1B (carnitine palmitoyltransferase 1B)
- LIPG (lipase G, endothelial type)
- PLB1 (phospholipase B1)
- APOC3 (apolipoprotein C3)
- CPT1A (carnitine palmitoyltransferase 1A)
- LIPE (lipase E, hormone sensitive type)
- LIPA (lipase A, lysosomal acid type)
- SLC27A1 (solute carrier family 27 member 1)
- APOE (apolipoprotein E)
- MOGAT1 (monoacylglycerol O-acyltransferase 1)
- CEL (carboxyl ester lipase)
- CETP (cholesteryl ester transfer protein)
- APOB (apolipoprotein B)
- DGAT1 (diacylglycerol O-acyltransferase 1)
- APOA1 (apolipoprotein A1)
- LPL (lipoprotein lipase)
- CD36 (CD36 molecule (CD36 blood group))
- APOA4 (apolipoprotein A4)
- MOGAT2 (monoacylglycerol O-acyltransferase 2)

Gene set: TG(18:1(11Z)/22:1(13Z)/18:4(6Z,9Z,12Z,15Z))
Link: http://www.hmdb.ca/metabolites/HMDB49360
